Relations of Homo sapiens TIMM10 in curated interaction databases, through Pathway Commons

TIMM10 interacts with ACAA1 (BioGRID) [PMID 33961781]; ACAD10 (BioGRID) [PMID 33961781]; ADCYAP1 (IntAct/BioGRID) [PMID 28514442]; AGK (IntAct/BioGRID) [PMID 28514442, 33961781]; AIFM1 (IntAct/BioGRID) [PMID 29568061]; ALB (BioGRID) [PMID 33961781]; AMY1A (BioGRID) [PMID 33961781]; AMY1B (BioGRID) [PMID 33961781]; AMY1C (BioGRID) [PMID 33961781]; ANKS6 (IntAct/BioGRID) [PMID 27173435]; APEX1 (BioGRID) [PMID 28986522]; ATG7 (BioGRID) [PMID 33961781]; AZGP1 (BioGRID) [PMID 33961781]; BAG3 (BioGRID) [PMID 23824909]; BPIFA2 (BioGRID) [PMID 33961781]; BPIFB2 (BioGRID) [PMID 33961781]; C6orf58 (BioGRID) [PMID 33961781]; CA6 (BioGRID) [PMID 33961781]; CHCHD4 (IntAct/BioGRID) [PMID 22939629, 26387864, 33961781]; CRNN (BioGRID) [PMID 33961781]; CST1 (BioGRID) [PMID 33961781]; CST2 (BioGRID) [PMID 33961781]; CST4 (BioGRID) [PMID 33961781]; CST5 (BioGRID) [PMID 33961781]; CTDSP1 (IntAct/BioGRID) [PMID 28514442].
TIMM10 interacts with CYP2A13 (BioGRID) [PMID 33961781]; DCTN6 (BioGRID) [PMID 33961781]; DMBT1 (BioGRID) [PMID 33961781]; FAM120AOS (BioGRID) [PMID 33961781]; FEV (IntAct/BioGRID) [PMID 35140242]; FGFR3 (IntAct/BioGRID) [PMID 35384245]; GFER (BioGRID) [PMID 33961781]; HMGCS1 (BioGRID) [PMID 19953087]; HNRNPR (BioGRID) [PMID 22939629]; IGHM (BioGRID) [PMID 33961781]; IGLC2 (BioGRID) [PMID 33961781]; IGLL5 (BioGRID) [PMID 33961781]; IRX5 (BioGRID) [PMID 33961781]; JCHAIN (BioGRID) [PMID 33961781]; KIF3A (BioGRID) [PMID 33961781]; KLF15 (IntAct/BioGRID) [PMID 35140242]; LCN2 (BioGRID) [PMID 33961781]; LPO (BioGRID) [PMID 33961781]; LTF (BioGRID) [PMID 33961781]; LYZ (BioGRID) [PMID 33961781]; MAX (BIND) [PMID 12808131]; MGP (BioGRID) [PMID 33961781]; MPO (BioGRID) [PMID 33961781]; MRPL49 (BioGRID) [PMID 22939629]; MTMR6 (BioGRID) [PMID 33961781].
TIMM10 interacts with MUC5B (BioGRID) [PMID 33961781]; MUC7 (BioGRID) [PMID 33961781]; NNT (BioGRID) [PMID 22939629]; NOMO1 (BioGRID) [PMID 22939629]; NUCB2 (BioGRID) [PMID 33961781]; PARL (IntAct/BioGRID) [PMID 31617661]; PIGR (BioGRID) [PMID 33961781]; PIP (BioGRID) [PMID 33961781]; PLTP (BioGRID) [PMID 33961781]; PNKD (BioGRID) [PMID 33961781]; PPIA (BioGRID) [PMID 33961781]; PPIB (BioGRID) [PMID 33961781]; PRDM1 (IntAct/BioGRID) [PMID 35140242]; PRR27 (BioGRID) [PMID 33961781]; PSMD10 (BioGRID) [PMID 33961781]; PTER (BioGRID) [PMID 33961781]; RPS2 (BioGRID) [PMID 22939629]; SAA2 (BioGRID) [PMID 33961781]; SART1 (BioGRID) [PMID 22939629]; SCO1 (IntAct/BioGRID) [PMID 29568061]; SERPINA1 (BioGRID) [PMID 33961781]; SFPQ (BioGRID) [PMID 22939629]; SIK1 (BioGRID) [PMID 32296183]; SLC25A6 (IntAct/BioGRID) [PMID 14726512, 22939629]; SMR3B (BioGRID) [PMID 33961781].
TIMM10 interacts with SPRR3 (BioGRID) [PMID 33961781]; SSNA1 (BioGRID) [PMID 33961781]; SSR4 (BioGRID) [PMID 22939629]; SUGP2 (BioGRID) [PMID 22939629]; SUOX (BioGRID) [PMID 33961781]; TAF1 (BIND) [PMID 12808131]; TBC1D21 (IntAct/BioGRID) [PMID 32296183]; TCN1 (BioGRID) [PMID 33961781]; TIMM10B (IntAct/BioGRID/HPRD) [PMID 14726512, 33961781]; TIMM13 (BioGRID) [PMID 26344197]; TIMM22 (IntAct/HPRD) [PMID 14726512]; TIMM29 (IntAct/BioGRID) [PMID 27173435, 33961781]; TIMM8A (BioGRID) [PMID 26344197]; TIMM9 (IntAct/BioGRID/HPRD) [PMID 14726512, 22939629, 26344197, 27173435, 30021884, 33961781]; UQCRB (BioGRID) [PMID 22939629]; ZG16B (BioGRID) [PMID 33961781]; ZNF655 (IntAct/BioGRID) [PMID 32296183]; ZRANB1 (BioGRID) [PMID 35944360].
TIMM10 is in a complex with AGK (IntAct) [PMID 14681455, 32901109]; TIMM10B (IntAct) [PMID 14681455, 14726512, 32901109]; TIMM22 (IntAct) [PMID 14681455, 32901109]; TIMM29 (IntAct) [PMID 14681455, 32901109]; TIMM9 (IntAct/CORUM) [PMID 14681455, 14726512, 16387659, 32901109]; TRMT10B (IntAct) [PMID 14681455, 32901109].